# phenytoin

Organism: Homo sapiens
Source: DSigDB
Evidence: approved drug, ChEMBL activity

Targets (7):
- AQP4 (aquaporin 4)
- CYP1A2 (cytochrome P450 family 1 subfamily A member 2)
- CYP2C19 (cytochrome P450 family 2 subfamily C member 19)
- CYP2C9 (cytochrome P450 family 2 subfamily C member 9)
- CYP2D6 (cytochrome P450 family 2 subfamily D member 6 (gene/pseudogene))
- CYP3A4 (cytochrome P450 family 3 subfamily A member 4)
- NFE2L2 (NFE2 like bZIP transcription factor 2): Potency 34376.2 nM
